Disease: thoracic aortic aneurysm
Species: Mus musculus
Database: Rat Genome Database disease ontology annotations
Description: An aortic aneurysm that is located in the thoracic aorta.
Identifier: DOID:14004
Synonyms: thoracic aortic aneurysm and aortic dissection; THORACIC AORTIC ANEURYSM OR DISSECTION; Thoracic Aortic Aneurysms; Thoracic Aortic Aneurysms and Aortic Dissections; Thoracic Aortic Aneurysms and Dissections; thoracoabdominal aortic aneurysm
Parent terms: is a aortic aneurysm
Child terms with annotated genes: Loeys-Dietz syndrome 2 (4); Loeys-Dietz syndrome 1 (2); Familial Thoracic Aortic Aneurysm 10 (2); Familial Thoracic Aortic Aneurysm 4 (5); Familial Thoracic Aortic Aneurysm 6 (5); Familial Thoracic Aortic Aneurysm 8 (1); Familial Thoracic Aortic Aneurysm 11 (1); Loeys-Dietz Syndrome, Type 1b (1); Familial Thoracic Aortic Aneurysm 9 (1); Familial Thoracic Aortic Aneurysm 7 (1); Multisystemic Smooth Muscle Dysfunction Syndrome (1); Familial Thoracic Aortic Aneurysm 1 (6); Familial Thoracic Aortic Aneurysm 12 (1); Familial Thoracic Aortic Aneurysm 2 (2)
Evidence codes: IDA direct assay; ISO sequence orthology

Genes annotated directly (64):
- Gata5 (GATA binding protein 5): ISO from ClinVar PMID:22641149
- Tgfbr2 (transforming growth factor, beta receptor II): ISO from ClinVar PMID:10362519; ISO from ClinVar PMID:10789724; ISO from CTD PMID:16027248; 1 more
- Tgfb2 (transforming growth factor, beta 2): ISO from ClinVar PMID:10611753; ISO from CTD PMID:22772368; ISO from ClinVar PMID:22772368
- Blk (Blk proto-oncogene, Src family tyrosine kinase): ISO from ClinVar PMID:32748548
- Tgfb3 (transforming growth factor, beta 3): ISO from ClinVar PMID:16199547; ISO from ClinVar PMID:17576681
- Med12 (mediator complex subunit 12): ISO from ClinVar PMID:10405444; ISO from ClinVar PMID:17576681; ISO from ClinVar PMID:18414213
- Thsd4 (thrombospondin, type I, domain containing 4): ISO PMID:32855533
- Defb30 (defensin beta 30): ISO from ClinVar PMID:32748548
- Serpine1 (serine (or cysteine) peptidase inhibitor, clade E, member 1): ISO PMID:23814118
- Smad4 (SMAD family member 4): ISO from ClinVar PMID:10398437; ISO from ClinVar PMID:10441006; ISO from ClinVar PMID:10790223
- Flna (filamin, alpha): ISO from ClinVar PMID:10982489; ISO from ClinVar PMID:11704759; ISO from ClinVar PMID:12612583; 1 more
- Adam17 (a disintegrin and metallopeptidase domain 17): ISO PMID:20621845
- Ctsb (cathepsin B): ISO from ClinVar PMID:32748548
- Ski (ski proto-oncogene): ISO from ClinVar PMID:15979919; ISO from ClinVar PMID:16327884
- Timp1 (tissue inhibitor of metalloproteinase 1): ISO PMID:16820601
- Fbn2 (fibrillin 2): ISO from ClinVar PMID:11536364; ISO from ClinVar PMID:11754102
- Mmp1b (matrix metallopeptidase 1b (interstitial collagenase)): ISO PMID:15561045; ISO PMID:16820601
- Mmp9 (matrix metallopeptidase 9): ISO from CTD PMID:16159824; ISO PMID:16678588; ISO PMID:16820601; 1 more
- Cxcr3 (C-X-C motif chemokine receptor 3): severity, ISO PMID:16014397
- Col6a3 (collagen, type VI, alpha 3): ISO PMID:29137225
- Mmp12 (matrix metallopeptidase 12): ISO PMID:16820601
- Robo4 (roundabout guidance receptor 4): ISO from ClinVar; ISO from CTD PMID:30455415; ISO from ClinVar PMID:32748548
- Miat (myocardial infarction associated transcript (non-protein coding)): ISO PMID:30989723
- Myh11 (myosin, heavy polypeptide 11, smooth muscle): ISO from ClinVar PMID:10199307; ISO from ClinVar PMID:11727201; ISO from ClinVar PMID:16199547; 1 more
- Srfbp1 (serum response factor binding protein 1): ISO from ClinVar PMID:12417550
- Mmp14 (matrix metallopeptidase 14 (membrane-inserted)): ISO PMID:16820601
- Mmp8 (matrix metallopeptidase 8): ISO PMID:16820601
- Smad2 (SMAD family member 2): ISO from ClinVar PMID:25741868
- Acta2 (actin alpha 2, smooth muscle, aorta): ISO from ClinVar PMID:10532176; ISO from ClinVar PMID:13129918; ISO from ClinVar PMID:15138499; 3 more
- Slc2a10 (solute carrier family 2 (facilitated glucose transporter), member 10): ISO from ClinVar PMID:14569121; ISO from ClinVar PMID:16550171
- Mir140 (microRNA 140): ameliorates, ISO PMID:32678444
- Col5a1 (collagen, type V, alpha 1): ISO from ClinVar PMID:10471441; ISO from ClinVar PMID:10796876
- Prkg1 (protein kinase, cGMP-dependent, type I): ISO from ClinVar PMID:16646045; ISO from ClinVar PMID:25741868
- Tgfbr1 (transforming growth factor, beta receptor I): ISO from ClinVar PMID:10025408; ISO from ClinVar PMID:12499371; ISO from ClinVar PMID:15731757; 1 more
- Eln (elastin): ISO from ClinVar PMID:11175284; ISO from ClinVar PMID:25741868
- Col5a2 (collagen, type V, alpha 2): ISO from ClinVar PMID:11940702; ISO from ClinVar PMID:17576681
- Plod1 (procollagen-lysine, 2-oxoglutarate 5-dioxygenase 1): ISO from ClinVar PMID:10329027; ISO from ClinVar PMID:10686424
- Col1a1 (collagen, type I, alpha 1): ISO from ClinVar PMID:16786509; ISO from ClinVar PMID:25741868; ISO PMID:29137225
- Smad6 (SMAD family member 6): ISO from ClinVar
- Mir145a (microRNA 145a): ISO PMID:30989723
- Arih1 (ariadne RBR E3 ubiquitin protein ligase 1): ISO from ClinVar PMID:25741868
- Mmp1a (matrix metallopeptidase 1a (interstitial collagenase)): ISO PMID:15561045; ISO PMID:16820601
- Cbs (cystathionine beta-synthase): ISO from ClinVar PMID:10215408
- Mmp2 (matrix metallopeptidase 2): IDA PMID:16159824; ISO from CTD PMID:16159824; ISO PMID:20621845
- Notch1 (notch 1): ISO from ClinVar PMID:15472075; ISO from ClinVar PMID:16729972
- Cxcl10 (C-X-C motif chemokine ligand 10): severity, ISO PMID:16014397
- Col3a1 (collagen, type III, alpha 1): ISO from ClinVar PMID:10706896
- Lox (lysyl oxidase): ISO from ClinVar PMID:24033266
- Mat2a (methionine adenosyltransferase 2A): ISO from ClinVar PMID:17576681; ISO from ClinVar PMID:25557781
- Defb42 (defensin beta 42): ISO from ClinVar PMID:32748548
- Smad3 (SMAD family member 3): ISO from ClinVar PMID:10092624
- Timp2 (tissue inhibitor of metalloproteinase 2): ISO PMID:16820601
- Mylk (myosin, light polypeptide kinase): ISO from ClinVar PMID:11029314; ISO from ClinVar PMID:16399953; ISO from ClinVar PMID:17576681
- Timp3 (tissue inhibitor of metalloproteinase 3): ISO PMID:16820601
- Fbn1 (fibrillin 1): ISO from ClinVar PMID:10189222; ISO from CTD PMID:21909107; ISO from ClinVar PMID:27229674; 19 more
- Nde1 (nudE neurodevelopment protein 1): ISO from ClinVar PMID:11727201; ISO from ClinVar PMID:16199547
- Gata4 (GATA binding protein 4): ISO from ClinVar PMID:25741868; ISO from ClinVar PMID:28492532
- Efemp2 (epidermal growth factor-containing fibulin-like extracellular matrix protein 2): ISO from ClinVar PMID:21563328
- Adam10 (a disintegrin and metallopeptidase domain 10): ISO PMID:20621845
- Cxcl9 (C-X-C motif chemokine ligand 9): severity, ISO PMID:16014397
- Asph (aspartate-beta-hydroxylase): ISO from ClinVar PMID:11241487; ISO from ClinVar PMID:25741868
- Neil2 (nei like 2 (E. coli)): ISO from ClinVar PMID:32748548
- Mfap5 (microfibrillar associated protein 5): ISO from ClinVar PMID:25434006
- Foxe3 (forkhead box E3): ISO from ClinVar PMID:26854927

Further genes annotated to more specific terms (5):
- Acox1 (acyl-Coenzyme A oxidase 1, palmitoyl)
- Bmerb1 (bMERB domain containing 1)
- Cep20 (centrosomal protein 20)
- Tmpo (thymopoietin)
- Tsc1 (TSC complex subunit 1)
